Organism: Mus musculus
Source: RegNetwork

Targets (10):
Top1, Rara, Sin3a, Per2, Per1, Smarca2, Ctr9, Smarca4, Ywhae, Ywhaz

Regulator: Sfpq (splicing factor proline/glutamine rich (polypyrimidine tract binding protein associated))
